# gga-miR-1595-5p

Organism: Gallus gallus
Source: miRDB v6.0
Method: targets predicted by MirTarget, scored from 50 to 100; a score above 80 is most likely real

Predicted targets, score 80 to 90 (4):
SNTB1, TIMMDC1, RNF34, NR1D2

Transcript models since retired from RefSeq, score 80 or more (1):
XM_015275281
